Organism: Caenorhabditis elegans
Source: UniBind robust binding sites (part 1 of 2)
Method: ChIP-seq peaks with a well-placed motif match, within 500 bases of a transcription start site

Genes with a site, most supported first (3353):
Y48G8AL.19, W10C8.12, Y71F9AR.7, Y71F9AR.9, edc-4, pfkb-1.1, sem-2, ptr-10, che-14, B0414.10, T09B4.t1, T09B4.4, smgl-1, ctf-8, T22C1.5, K07A12.9, cutl-14, B0205.4, Y105E8A.13, Y105E8A.20, ZK909.3, K01A2.5, lact-5, sls-2.1, F40H3.3,
tbc-6, C15F1.2, nhr-21, insc-1, 21ur-14820, K08F8.8, K08F8.10, jun-1, T24H10.11, ztf-27, aars-1, rga-1, Y62F5A.11, Y62F5A.13, F44E5.4, F44E5.5, Y57A10A.41, vnut-1, spsb-1, col-88, cdh-12, cic-1, strm-1, F45H7.t1, R13G10.5,
ssp-28, lips-3, F10F2.13, sma-3, R151.18, fahd-1, ZK688.5, C15H7.10, dhhc-4, ZK757.7, R01H10.4, F56B3.2, Y54G2A.76, Y54G2A.68, Y54G2A.69, W02C12.4, W03F8.4, mir-228, 21ur-9498, T12E12.44, 21ur-15008, glf-1, 21ur-10386, F42C5.13, nrde-4,
C18F3.11, 21ur-13368, T09A12.6, lin-49, mppb-1, F44D12.17, F44D12.18, F01G10.10, magi-1, K01A6.16, K01A6.17, C29E6.14, mig-32, F11A10.6, 21ur-12032, 21ur-9094, 21ur-6005, 21ur-3156, 21ur-12659, 21ur-14411, 21ur-12893, 21ur-15105, 21ur-8811, Y67A10A.343, F13G11.t1,
21ur-1880, 21ur-15674, 21ur-14944, 21ur-10270, 21ur-11392, 21ur-5888, F13G11.145, 21ur-2599, 21ur-14718, 21ur-10250, 21ur-9510, 21ur-11836, 21ur-6681, C02E7.6, C02E7.7, pqn-51, K11D12.14, C35A11.2, C35A11.7, C10F3.15, atf-8, F17A9.7, K08B12.1, T25F10.3, T25F10.10,
Y97E10AR.1, vps-60, T19A5.3, T19A5.10, ztf-9, ZK287.11, F58E6.15, K10D6.7, C52E4.13, somi-1, sao-1, atfs-1, R02D5.1, pmp-3, rfc-1, K08F9.4, Y43F8B.2, dve-1, ZC13.1, dpy-3, F48B9.9, T14F9.7, rabr-1, F52H2.13, T03G6.5,
T03G6.6, F53B3.5, T27A10.9, K03C7.5, R08E3.7, tsp-14, T07F12.1, dpy-8, C26B9.3, sups-1, 21ur-15070, C45B2.13, C45B2.19, F22A3.16, ets-4, F22A3.14, F22A3.15, F26A10.15, F26A10.18, ZK154.6, F57C7.7, F57C7.8, F57C7.14, sdc-2, trpp-9,
linc-33, C02B4.13, C29F7.3, pab-2, M03B6.3, F46F2.9, C02D4.14, Y15E3A.14, Y15E3A.15, T27B1.8, acs-13, col-47, Y18H1A.t1, Y18H1A.8, Y18H1A.9, T06A4.3, R06A10.4, Y48G8AR.8, bre-4, Y73E7A.1, Y73E7A.8, Y71G12B.35, egl-30, tub-2, Y71G12A.5,
npp-13, cdk-7, cpz-1, W03D8.11, linc-167, Y54E10A.24, pqn-72, cdap-2, smp-2, larp-5, unc-108, azin-1, fkb-5, gclm-1, R12E2.14, scpl-3, T03A1.5, mir-244, viln-1, M04F3.4, F21F3.6, osr-1, F48C1.12, F55A12.15, F55A12.16,
tom-1, lron-8, C34G6.10, trak-1, T09B4.5, T09B4.21, K04F10.1, gld-2, T23B3.1, K02F2.11, let-383, C48B6.13, plin-1, mstr-1, hpo-11, crml-1, dhp-1, T28F4.7, T28F4.4, T28F4.8, nas-36, D2030.2, ndub-7, mce-1, 21ur-12039,
nsf-1, pck-2, F55D12.1, F55D12.2, C54G4.16, T02E1.9, rpl-23A.2, mys-4, lin-28, F10D11.7, idha-1, F43G9.16, tin-13, cids-2, F29D10.6, F29D10.7, F55H12.7, linc-84, hgo-1, sls-2.6, ZK858.6, lim-9, anr-25, F16A11.12, F46A9.10,
21ur-15375, eat-16, C16C2.7, C16C2.8, cox-5B, F35C12.3, Y67A6A.3, F35C12.7, K10C3.4, K10C3.9, K10C3.10, nhr-49, his-67, his-68, Y106G6D.8, aha-1, C25A1.15, Y106G6E.7, pash-1, daf-16, H36N01.1, H36N01.4, R13H8.5, rte-2, Y53C10A.17,
Y53C10A.18, ksr-2, C15C6.t1, C15C6.5, C15C6.3, C49G9.2, dlk-1, vps-25, Y18D10A.4, W08E3.5, wac-1.1, gpi-1, fipr-23, F49B2.8, catp-1, Y54E5A.8, frm-1, F21F12.3, ZK909.6, cyn-5, F31C3.6, enee-1, etr-1, T25D3.5, T01D1.3,
T01D1.4, B0432.10, K01A2.3, K01A2.15, T07D3.9, K02E7.t1, F54D12.16, nhr-119, Y110A2AL.t1, Y110A2AL.18, Y110A2AL.t2, K08A2.11, 21ur-14923, ipla-1, F11G11.13, ZK546.19, F33G12.6, C04G6.11, nas-29, F58A6.12, vhp-1, F08B1.8, npp-24, sls-2.2, C17C3.23,
C17G10.11, C17G10.7, C18A3.24, ifb-1, F10C1.15, tbc-2, rfip-1, vrk-1, ran-5, R12C12.6, R12C12.13, spig-17, upb-1, C32D5.11, nhr-22, rsp-5, snr-3, icd-1, C56C10.14, C56C10.15, linc-138, klf-3, dpy-10, T14B4.14, T14B4.19,
T13C2.2, F31E8.12, egl-27, ceh-38, malt-1, C15F1.1, cth-2, C27H5.2, F32A5.11, C30G12.10, D1022.4, spi-1, wrt-1, wrt-10, ZK1290.13, ZK1290.21, ZK1290.20, F18A1.9, cepr-104.2, usp28, sfxn-5, dab-1, lips-10, M05D6.9, rabi-1,
T22C8.6, pyr-1, hgap-2, 21ur-14377, dep-1, F37B12.12, T26C5.3, Y53C12B.7, cyp-13A2, vgln-1, lec-2, 21ur-14218, gsox-1, nep-26, anr-52, F59B10.4, C14A4.9, ccm-3, tceb-3, F38A3.4, nuo-1, rpl-36A, C09H10.11, C09H10.13, ptr-13,
F37H8.8, rsf-1, B0491.t1, B0491.t2, B0491.11, pigm-1, B0491.6, VW02B12L.2, cisd-1, gtf-2E2, F07A11.12, ldh-1, F43G6.8, mir-45, ZK930.13, mir-42, mir-43, mir-44, ZK930.12, Y17G7A.4, lin-29, ippk-1, lips-15, F18A11.12, F32A11.8,
mecr-1, lec-1, citk-1, F19H8.t1, W01D2.3, W01D2.7, W01D2.9, 21ur-12457, Y46E12BL.9, nhr-80, H10E21.4, linc-90, affl-2, T19C3.11, tag-267, tag-266, K02F3.2, rnp-5, tag-51, Y22D7AL.6, Y22D7AL.t3, Y22D7AL.t4, Y22D7AL.17, apb-1, acbp-8,
H19M22.4, rps-27A, H06I04.9, rsu-1, M01F1.4, mrpl-35, C32A3.7, C46F11.7, C46F11.8, pdi-1, brc-1, ccdc-47, C16C10.4, rnf-121, xbp-1, R74.8, H38K22.8, gly-6, atf-7, T23F11.7, T23F11.10, acy-1, F17C8.10, F17C8.12, F17C8.13,
tmem-131, hira-1, dnj-24, R12B2.12, W04D12.1, mig-21, F01F1.2, F01F1.16, C05D10.4, F47D12.9, oatr-1, T26A5.10, T07E3.4, abu-13, rpn-6.1, eef-1A.1, rfc-4, mir-5549, rpl-36, rps-14, B0361.9, B0361.14, F56C9.10, C07H6.19, lin-39,
ttr-32, gda-2, rpl-21, C14B9.10, knl-1, col-91, F10E9.13, F10E9.15, F42H10.11, F42H10.12, C02D5.4, B0303.7, B0303.11, K02D10.1, mir-238, lin-9, ZK507.7, sec-16A.1, clip-1, sod-4, ubc-7, C15H7.6, C15H7.7, C15H7.9, ZK632.4,
ZK632.17, glam-1, ZK1128.10, ZK1128.7, ZK1128.9, Y70G10A.3, ttr-15, umps-1, C38H2.4, W09D10.5, cut-6, crh-1, Y41C4A.24, immp-1, Y75B8A.56, Y75B8A.58, zip-12, Y75B8A.63, zip-1, F14F7.t1, F14F7.6, Y76A2B.10, mmad-1, osm-7, rml-1,
dpy-9, rps-24, kgb-1, T07A9.12, 21ur-12468, col-103, egl-4, R05C11.5, nsy-4, pugs-9, Y37E11B.7, F37C4.4, nhr-104, 21ur-10967, 21ur-10792, 21ur-2397, 21ur-506, 21ur-13854, 21ur-15374, pygo-1, ivd-1, soc-2, 21ur-14391, 21ur-12467, Y4C6B.3,
21ur-1272, 21ur-3622, 21ur-4186, 21ur-12773, 21ur-12200, 21ur-10481, 21ur-9063, Y4C6B.2, 21ur-1662, 21ur-525, 21ur-1677, 21ur-9747, 21ur-14129, 21ur-8200, 21ur-11244, 21ur-8766, 21ur-7508, C55C3.72, 21ur-8869, 21ur-12668, 21ur-4327, 21ur-10807, 21ur-9008, 21ur-7228, lntl-1,
21ur-4276, 21ur-9408, 21ur-4374, 21ur-8914, 21ur-15652, C06E7.93, 21ur-100, 21ur-10348, 21ur-6160, 21ur-9021, 21ur-8397, 21ur-8632, 21ur-10742, 21ur-10255, B0350.75, acox-3, 21ur-10753, paqr-1, 21ur-8182, C01B10.11, 21ur-12161, 21ur-6875, C17H12.32, C17H12.35, vha-8,
C17H12.2, 21ur-11363, 21ur-14926, 21ur-14312, 21ur-8870, C05B10.15, C05B10.19, C05B10.21, ruvb-2, 21ur-15532, cyn-12, grsp-3, srlf-7, C42D4.17, kcc-1, R13A1.16, D2024.14, F42C5.14, F42C5.16, cima-1, ric-3, 21ur-15670, ora-1, C26B2.12, 21ur-14570,
Y42H9AR.4, F35H10.10, his-31, his-32, T26A8.6, Y59H11AR.6, 21ur-13215, Y59H11AR.9, F42A9.11, T28C6.8, 21ur-10184, wrt-3, F38E11.14, F38E11.21, C33A12.19, elo-1, F56H11.8, F56H11.11, elt-1, amph-1, 21ur-15257, nhr-97, mir-5551, fat-4, mir-4934,
gta-1, unc-43, Y43C5B.3, 21ur-15000, F13B12.15, F56C4.4, lgg-2, Y69E1A.15, mir-53, bcc-1, M7.14, col-125, dnj-1, B0035.19, sec-31, F22B3.16, F22B3.17, H21P03.8, col-128, rps-11, ZK792.10, dpy-20, nhr-43, C29E6.10, C29E6.12,
gdh-1, ZK829.13, K08E4.3, K08E4.12, ccr-4, F28D1.19, F28D1.20, F28D1.21, T23B5.5, C27D8.2, C39E9.17, best-1, 21ur-1127, 21ur-3098, 21ur-11147, 21ur-11384, thoc-7, 21ur-3542, 21ur-8907, 21ur-12729, 21ur-9533, 21ur-860, 21ur-7430, 21ur-8313, 21ur-14643,
21ur-7212, 21ur-286, 21ur-12597, 21ur-12581, 21ur-13485, 21ur-14276, 21ur-6459, 21ur-6255, 21ur-3044, 21ur-7402, 21ur-8003, 21ur-10208, 21ur-5825, 21ur-4094, 21ur-3468, 21ur-8862, melo-1, coq-3, 21ur-10291, 21ur-14646, 21ur-5629, 21ur-2635, 21ur-2834, 21ur-573, 21ur-6581,
21ur-13577, 21ur-12086, 21ur-7143, 21ur-10044, Y57G11C.1136, 21ur-4914, 21ur-5224, 21ur-7809, 21ur-6973, 21ur-4203, 21ur-4901, 21ur-271, 21ur-15434, 21ur-10970, Y73F8A.1160, Y73F8A.1162, Y105C5A.8, 21ur-801, 21ur-8267, 21ur-8359, 21ur-3993, 21ur-11531, 21ur-11265, 21ur-8090, 21ur-8447,
21ur-14930, jac-1, 21ur-4452, 21ur-5144, 21ur-104, 21ur-7191, 21ur-9775, 21ur-384, 21ur-3480, 21ur-5458, 21ur-10806, gln-3, 21ur-2369, 21ur-4380, 21ur-2566, 21ur-9183, 21ur-6021, 21ur-12371, Y7A9A.79, Y51H4A.939, 21ur-4198, 21ur-4241, 21ur-3450, 21ur-7920, 21ur-14645,
21ur-1746, 21ur-10467, 21ur-14683, 21ur-10444, 21ur-5685, 21ur-15660, hsp-1, F26D10.23, C30H6.5, 21ur-14644, cgp-1, atg-9, nhr-58, srx-21, fbxa-72, cmd-1, nhr-177, nhr-256, ZK697.16, zig-11, Y32G9A.2, Y32G9A.13, nhr-228, kel-8, chpf-2,
gst-33, ugt-64, F59B1.8, nhr-156, cyp-34A8, nlp-31, rft-2, exc-15, unc-62, pmt-2, C10G8.t1, C10G8.9, F08F3.10, F08F3.12, acl-6, hir-1, C24G6.11, 21ur-14854, F25B4.15, F44E7.4, F44E7.17, col-140, anr-32, F29G9.9, K08B12.11,
mrck-1, F31F7.5, F31F7.6, F31F7.8, cest-33, W01A11.7, dpy-11, acs-1, F46E10.14, snb-1, spe-39, spn-4, ZC404.17, T19F4.3, T19F4.5, T19F4.6, ptr-15, VC5.2, linc-117, nhr-135, F18E3.13, nhx-3, C54F6.19, lbp-4, abhd-12,
Y97E10AL.4, timp-1, rol-3, C08D8.3, C08D8.6, F52E1.5, lmd-3, his-5, his-6, smk-1, fip-4, ZC190.14, unc-23, C25E10.14, T27E4.17, T27E4.16, T27E4.19, spas-1, ptr-1, C24B5.8, F07C3.11, ntl-2.2, ucp-4, acl-14, trpp-4,
wdr-62, cyp-29A4, T06E4.16, rbx-1, sta-2, F58E6.17, lsy-12, mam-5, lea-1, F57A8.1, T06E8.3, T06E8.8, chpf-1, rop-1, col-149, pap-1, C35A5.11, F32G8.10, lpd-9, erh-1, H27A22.1, T21C9.17, T28B11.9, F32D8.3, F32D8.12,
F17C11.21, F17C11.24, col-153, F17C11.4, anr-43, T04C12.31, Y42A5A.10, Y42A5A.11, lact-8, Y42A5A.12, C03E10.8, C03E10.9, srh-46, T03F7.12, T03F7.7, T03F7.8, T03F7.14, col-154, C55A6.18, ttll-5, nhr-68, H12C20.7, tag-290, F46F3.14, F46F3.20,
T04F3.1, B0240.5, add-2, anr-15, nhr-154, C27A7.5, F55C5.16, tomm-20, F23H12.12, F23H12.14, F23H12.19, dyf-4, C13C12.6, F45D3.15, F56H9.2, T07F10.11, T16G1.2, T16G1.14, T16G1.17, mpst-7, R186.9, dsl-7, F15B9.11, try-10, scyl-1,
21ur-11069, col-159, col-160, C34D1.14, F53F1.2, 21ur-13302, cut-2, T10G3.3, slrp-1, swan-1, AH10.8, K02E11.t1, R02D5.9, haf-7, ret-1, unc-76, flor-1, aipl-1, rocf-1, T23F1.t1, fbxa-69, F54B8.4, F28G4.2, pptr-1, F36D3.1,
Y113G7A.t1, Y44A6C.4, dnj-25, T03D8.6, try-4, R04A9.t1, B0310.7, B0310.9, B0310.10, B0310.12, F28C10.3, lgl-1, tbc-11, C44C1.1, H42K12.3, C52B11.6, C52B11.7, D1005.2, 21ur-13385, dhs-25, D1005.10, F48B9.12, T14F9.6, T14F9.11, rpl-11.2,
AH9.7, linc-78, T01B6.7, T24D8.11, F47G3.3, K02E10.4, K02E10.6, tbc-12, C09B7.2, C14A11.9, B0410.3, B0410.4, F52B10.6, F52B10.19, F52B10.20, pccb-1, wrt-2, F52E4.12, K10B3.5, 21ur-15024, glt-1, T27A10.6, T27A10.11, sax-1, R11G1.2,
F47B7.10, F47B7.15, F47B7.16, fkh-9, K03C7.13, K03C7.11, ZC64.9, T19D2.5, T19D2.7, linc-112, clh-4, coel-1, C52B9.16, F02E8.11, F02E8.12, F46H6.7, F46H6.9, F46H6.12, tmyb-1, pdi-2, C07A12.19, nhr-35, 21ur-11723, C07A12.9, R08E3.9,
R08E3.11, R08E3.12, R08E3.3, K05B2.2, M03F4.6, C42D8.19, mans-3, hst-6, rga-8, Y34B4A.15, F35C8.10, dpyd-1, C25F6.10, C25F6.12, C25F6.14, C25F6.15, bus-8B, T23F2.12, argn-1, set-20, sym-3, F46G11.t1, F46G11.t2, F46G11.11, F46G11.14,
F13D11.10, F13D11.15, F13D11.16, puf-9, W06B11.7, W06B11.9, atat-2, hog-1, W06B11.10, acs-17, klp-13, gln-1, C15H9.4, C15H9.12, T13C5.3, col-166, col-169, T22E5.6, R03E9.6, H22K11.8, M03A8.6, F14B8.4, F14B8.11, B0403.5, F46H5.7,
ttr-59, col-174, adt-2, F27D9.10, ZK154.t5, C17H11.7, C17H11.9, M60.4, F40B5.2, F41D9.2, F16F9.10, dpy-6, F16F9.6, F16F9.8, F16F9.11, F16F9.16, sdha-1, D2021.5, D2021.6, dhhc-14, K09E2.2, chup-1, R04E5.9, C06E2.11, tmbi-4,
vav-1, C35B8.6, fln-2, memb-1, gap-2, gpx-5, F34H10.6, F34H10.8, T14B1.1, ipla-2, pssy-1, C07A4.2, myrf-2, F44A6.7, F44A6.8, F44A6.4, C14H10.3, C14H10.6, fipr-21, R07E3.6, rme-4, ZC504.8, M79.2, F13E6.10, yap-1,
ttr-31, lpr-3, C09F12.6, lpr-4, C05C9.10, C03A3.2, F46C3.6, F29G6.1, T04F8.2, T04F8.13, smcl-1, C44C10.11, D1053.7, rsd-3, W03G11.16, F17E5.2, atf-6, C02B4.t2, C02B4.8, C02B4.7, C02B4.5, cept-1, pqn-18, gmap-1, ppk-3,
nhr-25, F11C1.14, F17H10.2, F09A5.3, linc-43, mob-2, C49F8.10, C49F8.11, dbd-19, C49F8.7, linc-34, col-184, K02B9.7, K02B9.8, F48F7.5, sym-4, wshc-2, tatn-1, F42D1.7, F42D1.13, F31F6.10, F31F6.14, F31F6.16, F20D1.3, H40L08.3,
C11G10.9, piki-1, Y15E3A.5, F47C8.4, F47C8.2, F39D8.3, nas-13, R03A10.11, suox-1, dyn-1, ZK678.t2, ZK678.t5, ZK678.t4, Y7A5A.2, Y7A5A.t4, Y7A5A.14, F59F4.3, acl-1, T01B4.t1, T01B4.7, taf-3, T24D11.6, T24D11.7, twf-2, F38E9.8,
T27B1.7, T27B1.9, C06G1.14, C06G1.7, linc-100, T01C8.2, ptrn-1, cnp-3, rab-6.2, H18N23.2, Y48G1C.8, rpl-7, F53G12.12, F53G12.15, F53G12.16, ptr-11, W04C9.8, W04C9.2, W04C9.6, Y65B4BL.8, dbd-1, Y65B4BM.2, icd-2, lpr-1, Y18H1A.16,
Y95B8A.6, pde-6, cutl-20, shc-1, glrx-10, gsa-1, Y48G8AL.13, drag-1, Y71G12B.37, ubc-3, C53H9.4, spe-48, spgt-1, pcyt-2.1, Y37E3.20, Y37E3.29, Y39G10AR.11, dot-1.1, zwl-1, fbp-1, Y71F9B.9, rpl-10a, Y71F9AL.9, Y71F9AL.19, Y71F9AL.20,
nxt-1, dnj-28, nhr-64, Y54E10A.10, Y54E10A.17, Y54E10A.25, Y54E10A.26, Y54E10A.27, zip-4, ace-2, Y44E3A.1, hus-1, 21ur-13866, F21A9.1, mir-8204, sld-2, math-46, 21ur-11567, rpl-13, ubr-1, akir-1, R12E2.15, suco-1, R12E2.13, nab-1,
cdc-6, acin-1, Y47D9A.1, Y47D9A.7, anc-1, ZK973.24, ZK973.15, C41D11.3, gcy-28, mrpl-19, lmd-2, Y119C1A.1, B0041.5, B0041.12, linc-91, ugt-26, ugt-25, rpl-41.2, F57C9.4, 21ur-14928, F21F3.7, imb-1, mfsd-13.1, mes-3, F54C1.1,
mat-1, prp-31, npp-6, spd-5, fbxa-145, F48C1.6, F48C1.11, tent-5, C24A11.1, frm-4, atp-3, F27C1.2, F27C1.16, F27C1.17, dpy-5, 21ur-13310, tns-1, xrep-4, unc-40, lin-35, vps-51, obr-4, dhhc-3, C34G6.9, C34G6.11,
C06A5.3, simr-1, rnf-1, ints-1, ari-1.1, mbd-2, T27A3.9, T27A3.12, T08B2.t1, T08B2.13, T08B2.14, rbm-5, C48E7.1, ZC328.6, ZC328.7, let-607, F48A9.6, try-6, lbp-6, C37A2.t1, rplp-2.1, dpf-3, cerk-1, pcbd-1, C30F12.5,
W01A8.8, W01A8.6, K10D3.6, K10D3.9, unc-14, xpa-1, C01H6.10, nhr-23, bub-1, F21C3.t1, F21C3.7, 21ur-12937, pfd-6, gcsh-2, kbrl-1, C15A11.7, dap-1, C26C6.12, C26C6.13, dcp-66, D2030.12, wdr-23, D2005.3, D2005.4, 21ur-12756,
F30F8.1, gras-1, F55D12.9, T22C1.11, T22C1.17, C54G4.7, cyc-1, T28B8.1, T28B8.11, F52B5.7, F02E9.1, sec-12, rfgp-1, K02B12.11, gon-2, cpn-1, pbs-7, F39H11.1, DY3.11, DY3.12, F36A2.7, F55H12.2, spe-54, unc-29, T08G11.8,
T08G11.9, F32H2.6, syx-7, 21ur-14332, rbpl-1, sls-2.7, W06D4.3, T06D10.6, mef-2, H32K16.2, pyk-1, F16A11.7, F16A11.9, anr-20, C17E4.10, irx-1, C36F7.10, C36F7.23, lem-3, rsl-24D1, C04F12.8, C04F12.16, ocrl-1, C16C2.9, C16C2.10,
gfi-2, F26E4.2, F26E4.3, algn-10, T24D1.6, sys-1, rae-1, F10G8.10, scpl-1, B0379.11, B0379.13, wts-1, T20F10.2, rps-7, ZC434.10, F25D7.8, F25H2.15, R13H8.4, R13H8.3, F49D11.t1, F49D11.t2, F49D11.12, F49D11.13, cdk-9, hxk-2,
ego-2, Y53H1C.3, dys-1, timm-23, vab-10, dnj-27, Y47H9C.18, Y47H9C.19, C54C8.4, K11D2.1, pri-2, atp-1, mcrs-1, 21ur-12279, T06G6.6, tba-2, gale-1, Y40B1A.5, W09C5.1, W09C5.15, W09C5.9, ints-4, scpr-1, gpap-1, fipr-22,
C37A5.3, best-8, hprt-1, Y105E8B.15, dus-2, K05C4.2, K05C4.7, Y54E5B.6, Y54E5B.7, kin-1, nspd-11, rrn-3.1, 2L52.1, mir-8186.1, mir-8186.2, F23F1.4, T25D3.7, mrpl-28, T01D1.8, F48A11.4, K01A2.10, cpn-2, mlt-8, W08F4.16, acdh-9,
F28A10.13, T07D3.4, lin-42, F47F6.13, F47F6.15, aat-7, R52.5, F42G2.9, F42G2.10, usp-39, ptc-3, B0454.5, B0454.16, B0454.17, B0454.26, ZC239.6, C17F4.12, C17F4.2, C17F4.13, F39E9.10, C16C8.t1, C16C8.t2, C16C8.24, W09G10.t1, W09G10.9,
dnc-3, R11F4.1, rhgf-2, C01F1.5, ntl-2.1, mlt-7, bpnt-1, nhr-109, K07E1.2, M03A1.8, dbd-2, che-10, T05A7.7, unc-85, F26G1.2, F26G1.14, R05F9.9, cblc-1, F33G12.t1, F33G12.8, smc-5, 21ur-11529, C04G6.12, pkc-3, F09E5.22,
ndx-6, linc-127, mdt-26, ift-43, C25H3.15, C25H3.10, F10C1.11, ZK1248.17, F59G1.13, egl-44, H12I13.5, rbbp-5, tpp-2, F40H3.14, C30B5.2, rbmx-2, phb-2, F13H8.8, bpl-1, sma-6, C32D5.16, C32D5.19, set-4, C32D5.14, txt-18,
K10B2.4, F58F12.5, T25D10.9, T25D10.4, K03H9.10, C56E6.11, C56E6.14, abcx-1, abch-1, C56E6.15, F18C5.5, dbd-6, F54H5.10, T19D12.2, dpy-2, T14B4.13, T14B4.10, T14B4.3, gldi-2, F31E8.4, F31E8.10, F31E8.15, F31E8.21, C04A2.8, F31E8.19,
C04A2.10, C04A2.12, C04A2.13, dnj-5, F22D3.7, F22D3.8, sod-1, znf-598, kat-1, rpl-35A, farl-11, T07F8.4, fust-1, pcrg-1, mrpr-1, F32A5.4, F32A5.8, C30G12.9, cnep-1, aka-1, ubc-6, ZK1290.5, ZK1290.22, R07G3.14, R07G3.8

Transcription factor: blmp-1 (B lymphocyte-induced maturation protein 1 homolog)
